# bubble DNA binding

Organism: Homo sapiens
Source: Gene Ontology annotations
Aspect: molecular function
Evidence codes: IDA direct assay; IEA electronic annotation; ISS sequence or structural similarity; TAS traceable author statement

Binding to DNA segment that contains a bubble. A bubble occurs when DNA contains a region of unpaired, single-stranded DNA flanked on both sides by regions of paired, double-stranded DNA.

Genes annotated directly (8):
- ABL1 (ABL proto-oncogene 1, non-receptor tyrosine kinase): enables, IDA PMID:9558345
- BLM (BLM RecQ like helicase): enables, IDA PMID:11433031; IDA PMID:11735402
- ERCC5 (ERCC excision repair 5, endonuclease): enables, IDA PMID:16246722; IDA PMID:32821917
- HMGB1 (high mobility group box 1): enables, ISS
- NEIL3 (nei like DNA glycosylase 3): enables, ISS; IEA
- RECQL4 (RecQ like helicase 4): enables, IDA PMID:19177149
- WRN (WRN RecQ like helicase): enables, IDA PMID:11433031; IDA PMID:11735402
- XPC (XPC complex subunit, DNA damage recognition and repair factor): enables, TAS PMID:19941824

Identifier: GO:0000405
Parent terms: is a DNA secondary structure binding
